Regulator: Hnrnpd (heterogeneous nuclear ribonucleoprotein D)
Species: Mus musculus
Database: RegNetwork

Targets (7):
- Rpgrip1l (Rpgrip1-like)
- Rara (retinoic acid receptor, alpha)
- Prkce (protein kinase C, epsilon)
- Prmt5 (protein arginine N-methyltransferase 5)
- Ldha (lactate dehydrogenase A)
- Dmrt2 (doublesex and mab-3 related transcription factor 2)
- Cited4 (Cbp/p300-interacting transactivator, with Glu/Asp-rich carboxy-terminal domain, 4)
